regulation of epidermal cell division (GO:0010482)
Homo sapiens, miEAA, GO Annotations indirect mature

microRNAs (85):
hsa-miR-335-5p hsa-miR-4515 hsa-miR-4634 hsa-miR-650 hsa-miR-4665-5p hsa-miR-21-5p hsa-miR-1321 hsa-miR-6891-5p hsa-miR-4477b hsa-miR-4428 hsa-miR-663a hsa-miR-1178-3p hsa-miR-3925-3p hsa-miR-6878-5p hsa-miR-596 hsa-miR-203a-3p hsa-miR-4510 hsa-miR-3141 hsa-miR-4525 hsa-miR-6774-5p hsa-miR-6858-3p hsa-miR-92a-3p hsa-miR-6132 hsa-miR-6805-5p hsa-miR-4638-5p
hsa-miR-1-3p hsa-miR-6849-3p hsa-miR-6133 hsa-miR-6515-5p hsa-miR-5010-5p hsa-miR-329-3p hsa-miR-301b-3p hsa-miR-6870-5p hsa-miR-6756-5p hsa-miR-4722-5p hsa-miR-4293 hsa-miR-1249-5p hsa-miR-6836-5p hsa-miR-6787-5p hsa-miR-4723-5p hsa-miR-4739 hsa-miR-3612 hsa-miR-6720-5p hsa-miR-744-5p hsa-miR-766-3p hsa-miR-6797-5p hsa-miR-4472 hsa-miR-4434 hsa-miR-1207-5p hsa-miR-1275
hsa-miR-6766-5p hsa-miR-8052 hsa-miR-34a-5p hsa-miR-124-3p hsa-miR-6743-5p hsa-miR-5698 hsa-miR-6721-5p hsa-miR-4756-5p hsa-miR-3173-3p hsa-miR-4652-5p hsa-miR-92a-2-5p hsa-miR-6130 hsa-miR-6127 hsa-miR-129-5p hsa-miR-625-5p hsa-miR-31-5p hsa-miR-3175 hsa-miR-4763-3p hsa-miR-7111-5p hsa-miR-486-3p hsa-miR-4779 hsa-miR-1307-3p hsa-miR-4688 hsa-miR-8485 hsa-miR-3199
hsa-miR-6512-3p hsa-miR-5703 hsa-miR-1908-5p hsa-miR-4447 hsa-miR-362-3p hsa-miR-328-5p hsa-miR-6129 hsa-miR-562 hsa-miR-4516 hsa-miR-6885-3p
